cellular response to lipoprotein particle stimulus
Bos taurus, Gene Ontology annotations

Any process that results in a change in state or activity of a cell (in terms of movement, secretion, enzyme production, gene expression, etc.) as a result of a lipoprotein particle stimulus.

Identifier: GO:0071402
Parent terms: is a cellular response to stimulus
Child terms with annotated genes: lipoprotein particle mediated signaling (1); cellular response to high density lipoprotein particle stimulus (2); cellular response to low-density lipoprotein particle stimulus (16)
Aspect: biological process
Evidence codes: IEA electronic annotation

Genes annotated directly: involved in, IEA (4):
APOB APOA2 APOE APOA1

Further genes annotated to more specific terms (18):
SCARB1 FCER1G ITGB1 TLR6 SOCS5 SREBF2 AKT1 TICAM1 TGFB1 LDLR CD81 SYK ITGB2 ADAM17 RXRA CD9 MIA3 CD36
